Organism: Homo sapiens
Source: miEAA, miRPathDB GO Biological process mature

microRNAs (1):
hsa-miR-662

microRNA set: bile acid biosynthetic process
